Organism: Homo sapiens
Source: Enrichr library GO Biological Process 2026
Set type: genes annotated to a Gene Ontology biological process
Resource: http://www.geneontology.org/

Genes (21):
- PHKG1 (phosphorylase kinase catalytic subunit gamma 1)
- PRKAG2 (protein kinase AMP-activated non-catalytic subunit gamma 2)
- PHKB (phosphorylase kinase regulatory subunit beta)
- PPP1R3C (protein phosphatase 1 regulatory subunit 3C)
- MRAP2 (melanocortin 2 receptor accessory protein 2)
- GFPT2 (glutamine--fructose-6-phosphate transaminase 2)
- PYGL (glycogen phosphorylase L)
- PID1 (phosphotyrosine interaction domain containing 1)
- UGP2 (UDP-glucose pyrophosphorylase 2)
- EPM2A (EPM2A glucan phosphatase, laforin)
- G6PC1 (glucose-6-phosphatase catalytic subunit 1)
- PHKA1 (phosphorylase kinase regulatory subunit alpha 1)
- GFPT1 (glutamine--fructose-6-phosphate transaminase 1)
- GSK3B (glycogen synthase kinase 3 beta)
- LEPR (leptin receptor)
- ADGRF5 (adhesion G protein-coupled receptor F5)
- ADRB3 (adrenoceptor beta 3)
- PHKG2 (phosphorylase kinase catalytic subunit gamma 2)
- PYGM (glycogen phosphorylase, muscle associated)
- GBE1 (1,4-alpha-glucan branching enzyme 1)
- LEP (leptin)

Set: Energy Reserve Metabolic Process (GO:0006112)
